Organism: Caenorhabditis elegans
Source: GTRD 18.06
Method: at least one ChIP-seq meta-cluster of the factor in the promoter, -1000 to +100 bp from the transcription start site

Bound genes (206):
21ur-11359, 21ur-13979, 21ur-356, 21ur-5229, ajm-1, atx-2, B0334.12, B0350.73, B0350.t1, C01C4.5, C02B4.3, C02B4.8, C02B4.t1, C02B4.t2, C02F12.t1, C04A11.t1, C04G6.12, C05D2.16, C05D2.17, C06G1.t1, C14F11.14, C16B8.t2, C16B8.t3, C16C10.4, C24H11.10,
C27H5.9, C27H6.5, C28G1.2, C28G1.8, C28G1.9, C28G1.t1, C33G3.12, C33G3.t2, C37A2.t1, C41C4.11, C41C4.15, C41C4.9, C46C2.8, C46F11.4, C51F7.3, C51F7.4, C53C7.t1, C53C7.t2, chst-1, cpr-9, D1046.11, D1046.6, D1046.t1, dnj-29, E03E2.t1,
E04F6.6, ears-2, ecps-1, eif-3.C, F12F6.11, F12F6.17, F15G9.8, F15G9.t1, F15G9.t2, F17H10.8, F17H10.t1, F22F1.6, F22F1.9, F22F1.t6, F28F8.12, F28F8.t3, F28H6.7, F28H6.9, F28H6.t1, F29C4.12, F29C4.t1, F32E10.10, F33G12.t1, F34H10.7, F34H10.t1,
F35H8.10, F35H8.t1, F36H1.17, F38E11.14, F38G1.t2, F41D9.t3, F42D1.t1, F44E5.4, F44E5.5, F47E1.13, F47E1.t1, F47G6.6, F47G6.t1, F52H2.10, F52H2.t2, F55A11.10, F55A11.11, F55A11.13, F56F3.t1, F57F5.7, F57F5.t1, fld-1, gcy-33, H09I01.2, H09I01.4,
hach-1, his-31, his-32, idhg-1, K04B12.2, K04B12.8, K05C4.2, K06A4.13, K06A4.t1, K12H4.5, lev-9, linc-82, M01E5.8, M01E5.t1, M02F4.t1, M02F4.t2, M57.t1, mir-51, mir-52, mlcd-1, mom-1, mrpl-23, mrpr-1, mrps-28, ndua-2,
nmad-1, pcrg-1, plrg-1, pqn-80, R01H5.2, R01H5.t1, R04A9.t1, R06C1.10, R06C1.14, R06C1.8, R06C1.9, R11.t1, R11.t2, R11.t3, R148.3, rnf-121, rpl-3, sec-15, sls-2.9, snf-7, spcs-3, spe-48, spgt-1, sre-23, T02E1.9,
T03F7.14, T03F7.8, T04A8.17, T06C12.16, T07H6.t2, T08B2.13, T08B2.t1, T13C5.6, T15B12.t1, T19B4.8, T19B4.9, T21B4.18, T21B4.19, T21B4.t1, T27A3.12, T27A3.9, twk-5, uncp-18, W03C9.9, wrt-3, Y23H5B.10, Y23H5B.7, Y37A1B.333, Y37A1B.335, Y37A1B.336,
Y37A1B.337, Y37E11C.3, Y39A1A.29, Y39A1A.t1, Y39G8B.12, Y43F8C.22, Y51A2D.36, Y51A2D.37, Y59E1B.5, Y59E1B.t2, Y75B12B.11, Y75B12B.12, Y75B8A.50, Y75B8A.57, Y95B8A.17, ZC455.14, ZC455.t1, ZK1025.12, ZK1025.13, ZK265.10, ZK484.10, ZK484.9, ZK622.4, ZK622.8, ZK622.t1,
ZK643.9, ZK816.3, ZK816.8, ZK816.9, ZK994.7, ZK994.t2

Factor: ceh-36 (Homeobox protein ceh-36)
